rno-miR-3583-3p
Rattus norvegicus, miRDB v6.0

Method: targets predicted by MirTarget, scored from 50 to 100; a score above 80 is most likely real

Predicted targets, score 80 to 90 (25):
- Elavl2 (ELAV like RNA binding protein 2)
- Aldoc (aldolase, fructose-bisphosphate C)
- Igsf6 (immunoglobulin superfamily, member 6)
- Kcnc2 (potassium voltage-gated channel subfamily C member 2)
- Trappc8 (trafficking protein particle complex subunit 8)
- Vom2r75 (vomeronasal 2 receptor, 75)
- Slc39a10 (solute carrier family 39 member 10)
- Ttc33 (tetratricopeptide repeat domain 33)
- Ccn2 (cellular communication network factor 2)
- Smu1 (SMU1, DNA replication regulator and spliceosomal factor)
- Mfap3 (microfibril associated protein 3)
- Srpk2 (SRSF protein kinase 2)
- Htr2c (5-hydroxytryptamine receptor 2C)
- Cacna1s (calcium voltage-gated channel subunit alpha1 S)
- Rap1gds1 (Rap1 GTPase-GDP dissociation stimulator 1)
- Eif5a2 (eukaryotic translation initiation factor 5A2)
- Tbl1xr1 (TBL1X/Y related 1)
- Pdcl3 (phosducin-like 3)
- Bag5 (BAG cochaperone 5)
- Bhmt2 (betaine-homocysteine S-methyltransferase 2)
- Sorcs3 (sortilin-related VPS10 domain containing receptor 3)
- Cnr1 (cannabinoid receptor 1)
- Cct6a (chaperonin containing TCP1 subunit 6A)
- Oscp1 (organic solute carrier partner 1)
- Nrip3 (nuclear receptor interacting protein 3)

Predicted targets, score 90 to 100 (10):
- Snx19 (sorting nexin 19)
- Qki (QKI, KH domain containing RNA binding)
- Casp3 (caspase 3)
- Taf5 (TATA-box binding protein associated factor 5)
- Robo2 (roundabout guidance receptor 2)
- Abraxas2 (abraxas 2, BRISC complex subunit)
- Cnbp (CCHC-type zinc finger, nucleic acid binding protein)
- Cttnbp2nl (CTTNBP2 N-terminal like)
- Prkcb (protein kinase C, beta)
- Ube2d3 (ubiquitin-conjugating enzyme E2D 3)
